microRNA set: nuclear migration
Species: Homo sapiens
Database: miEAA, miRPathDB GO Biological process mature

microRNAs (1):
- hsa-miR-543
